19047894-Table2a
Homo sapiens, Harmonizome dataset GeneSigDB Published Gene Signatures

Study: PMID:19047894
Link: http://genesigdb.org/genesigdb/signaturedetail.jsp?signatureId=19047894-Table2a
Set type: PubMedID
Association: gene-PubMedID associations by PubMedID of publication reporting gene signature
Measurement: association by data aggregation

Genes (10):
DLG5 SGO2 CDC27 TFDP2 PPM1D PARD3 KIF25 CLASP1 RBBP6 KMT2A
